Organism: Caenorhabditis elegans
Source: Gene Ontology annotations
Aspect: molecular function
Evidence codes: IBA biological aspect of ancestor; IDA direct assay; IEA electronic annotation

Genes annotated directly (1):
- rad-51 (DNA repair protein RAD51 homolog): enables, IDA PMID:16843491; IEA; IBA

GO term: DNA strand exchange activity
Catalysis of the identification and base-pairing of homologous sequences between single-stranded DNA and double-stranded DNA.
Identifier: GO:0000150
Synonyms: recombinase activity
Parent terms: is a catalytic activity, acting on DNA
